primary ciliary dyskinesia 30
Rattus norvegicus, Alliance of Genome Resources disease annotations

A primary ciliary dyskinesia that is characterized by autosomal recessive inheritance with outer dynein arm defect, recurrent upper and lower airway disease, bronchiectasis, nasal blockages, polyps, otitis media, and variable occurence of laterality defects and has material basis in homozygous mutation in the CCDC151 gene on chromosome 19p13.

Identifier: DOID:0110624
Synonyms: CILD30; ODAD3-RELATED CONDITION; primary ciliary dyskinesia 30, with or without situs inversus; primary ciliary dyskinesia 30 without situs inversus
Parent terms: is a primary ciliary dyskinesia
Evidence codes: IEA electronic annotation

Associated genes (1):
- Odad3 (outer dynein arm docking complex subunit 3): implicated via orthology, IEA based on ODAD3 (Hsa), Odad3 (Mmu)
